microRNA set: CLIC2
Species: Homo sapiens
Database: miEAA, miRTarBase mature

microRNAs (2):
hsa-miR-26b-5p, hsa-miR-335-5p
